Organism: Homo sapiens
Source: Human Phenotype Ontology gene annotations

Genes with this phenotype in their diseases (4):
- FLNB (filamin B): Atelosteogenesis type I (ORPHA:1190, occasional)
- MED12 (mediator complex subunit 12): FG syndrome type 1 (ORPHA:93932, frequent)
- NIPBL (NIPBL cohesin loading factor): Cornelia de Lange syndrome 1 (OMIM:122470)
- TFAP2A (transcription factor AP-2 alpha): branchiooculofacial syndrome (OMIM:113620)

Phenotype: Malrotation of colon
An anatomical anomaly that results from an abnormal rotation of the gut as it returns to the abdominal cavity during embryogenesis.
Identifier: HP:0004785
Parent terms: is a Abnormal large intestine morphology; is a Intestinal malrotation
